MG(22:1(13Z)/0:0/0:0)
Homo sapiens, Harmonizome dataset HMDB Metabolites of Enzymes

Link: http://www.hmdb.ca/metabolites/HMDB11582
Set type: metabolite
Association: protein-metabolite associations by manual literature curation
Measurement: association by literature curation

Genes (8):
- MGLL (monoglyceride lipase)
- ENPP6 (ectonucleotide pyrophosphatase/phosphodiesterase 6)
- MOGAT1 (monoacylglycerol O-acyltransferase 1)
- LIPE (lipase E, hormone sensitive type)
- AGK (acylglycerol kinase)
- MOGAT2 (monoacylglycerol O-acyltransferase 2)
- MOGAT3 (monoacylglycerol O-acyltransferase 3)
- ACP6 (acid phosphatase 6, lysophosphatidic)
